Set: PC(22:2(13Z,16Z)/22:4(7Z,10Z,13Z,16Z))
Species: Homo sapiens
Database: Harmonizome dataset HMDB Metabolites of Enzymes
Link: http://www.hmdb.ca/metabolites/HMDB08613
Set type: metabolite
Association: protein-metabolite associations by manual literature curation
Measurement: association by literature curation

Genes (77):
ABCB4, APOA5, ARFGAP1, ATP10A, ATP10B, ATP10D, ATP11A, ATP11B, ATP11C, ATP8A1, ATP8A2, ATP8B1, ATP8B2, ATP8B3, ATP8B4, ATP9A, BDH1, CEPT1, CHKA, CHPT1, CLC, LCAT, LPCAT1, LPCAT2, LPCAT3,
LRAT, LYPLA1, LYPLA2, MOGAT2, PCTP, PCYT1A, PCYT1B, PEBP1, PEBP4, PEMT, PITPNA, PITPNB, PITPNM1, PITPNM2, PITPNM3, PLA2G10, PLA2G12A, PLA2G12B, PLA2G15, PLA2G1B, PLA2G2A, PLA2G2C, PLA2G2D, PLA2G2E, PLA2G2F,
PLA2G3, PLA2G4A, PLA2G4B, PLA2G4C, PLA2G4D, PLA2G4E, PLA2G4F, PLA2G5, PLA2G6, PLB1, PLCD3, PLD1, PLD2, PLD3, PLD4, PLD6, PLSCR1, PLSCR2, PLSCR3, PLSCR4, PLSCR5, PLTP, PNPLA6, PTDSS1, SCGB1A1,
SGMS1, SGMS2
